Compound: PD080853
Species: Homo sapiens
Database: Probes & Drugs

Targets (5):
- CCNT1 (cyclin T1): biochemical pActivity 6.42
- CDK7 (cyclin dependent kinase 7): biochemical pActivity 5.06
- FLT3 (fms related receptor tyrosine kinase 3): biochemical pActivity 9.12
- CDK9 (cyclin dependent kinase 9): biochemical pActivity 6.42
- PIK3CA (phosphatidylinositol-4,5-bisphosphate 3-kinase catalytic subunit alpha): biochemical pActivity 6.04
